granulocyte differentiation
Homo sapiens, Harmonizome dataset GO Biological Process Annotations 2023

The process in which a myeloid precursor cell acquires the specialized features of a granulocyte. Granulocytes are a class of leukocytes characterized by the presence of granules in their cytoplasm. These cells are active in allergic immune reactions such as arthritic inflammation and rashes. This class includes basophils, eosinophils and neutrophils. (Gene Ontology, GO_0030851)

Link: http://amigo.geneontology.org/amigo/term/GO_0030851
Set type: biological process
Association: gene-biological process associations from curated gene annotations
Measurement: association by literature curation

Genes (13):
- CBFA2T3 (CBFA2/RUNX1 partner transcriptional co-repressor 3)
- CEBPA (CCAAT enhancer binding protein alpha)
- CEBPE (CCAAT enhancer binding protein epsilon)
- CLPB (ClpB family mitochondrial disaggregase)
- CSF3 (colony stimulating factor 3)
- GATA1 (GATA binding protein 1)
- JAGN1 (jagunal vesicle mediated transporter 1)
- LBR (lamin B receptor)
- LEF1 (lymphoid enhancer binding factor 1)
- LYN (LYN proto-oncogene, Src family tyrosine kinase)
- SRP54 (signal recognition particle 54)
- STAT5A (signal transducer and activator of transcription 5A)
- TAL1 (TAL bHLH transcription factor 1, erythroid differentiation factor)
